GAS5 (Saccharomyces cerevisiae): relations recorded in curated interaction databases

GAS5 interacts with NAF1 (IntAct) [PMID 14690591]; SSA1 (IntAct) [PMID 19536198]; SSA2 (IntAct) [PMID 19536198].